# PcG protein complex

Organism: Xenopus tropicalis
Source: Gene Ontology annotations
Aspect: cellular component
Evidence codes: IBA biological aspect of ancestor; IEA electronic annotation; ISS sequence or structural similarity

A chromatin-associated multiprotein complex containing Polycomb Group proteins. In Drosophila, Polycomb group proteins are involved in the long-term maintenance of gene repression, and PcG protein complexes associate with Polycomb group response elements (PREs) in target genes to regulate higher-order chromatin structure.

Genes annotated directly (4):
- pcgf1 (polycomb group ring finger 1): part of, ISS
- pcgf3 (polycomb group ring finger 3): part of, ISS; IEA
- pcgf5 (polycomb group ring finger 5): part of, IEA
- pcgf6 (polycomb group ring finger 6): part of, IEA

Genes annotated directly: part of, IBA (11):
- LOC100497230 (zinc finger protein 585B-like)
- LOC108647836 (zinc finger protein 208-like)
- LOC105945434 (oocyte zinc finger protein XlCOF7.1-like)
- LOC100491613 (zinc finger protein 3)
- cbx7 (chromobox 7)
- yy1 (YY1 transcription factor)
- znf367 (zinc finger protein 367)
- LOC100494833 (gastrula zinc finger protein XlCGF57.1)
- ring1 (ring finger protein 1)
- rnf2 (ring finger protein 2)
- znf410 (zinc finger protein 410)

Further genes annotated to more specific terms (22):
- aebp2 (AE binding protein 2)
- asxl1 (ASXL transcriptional regulator 1)
- asxl2 (ASXL transcriptional regulator 2)
- asxl3 (ASXL transcriptional regulator 3)
- bap1 (BRCA1 associated deubiquitinase 1)
- bmi1 (BMI1 proto-oncogene, polycomb ring finger)
- cbx2 (chromobox 2)
- cbx4 (chromobox 4)
- cbx6 (chromobox 6)
- cbx8 (chromobox 8)
- eed (embryonic ectoderm development)
- ezh1 (enhancer of zeste 1 polycomb repressive complex 2 subunit)
- ezh2 (enhancer of zeste 2 polycomb repressive complex 2 subunit)
- pcgf2 (polycomb group ring finger 2)
- phc1 (polyhomeotic homolog 1)
- phc2 (polyhomeotic homolog 2)
- phc3 (polyhomeotic homolog 3)
- phf19 (PHD finger protein 19)
- rbbp4 (retinoblastoma binding protein 4)
- rbbp7 (retinoblastoma binding protein 7)
- suz12 (SUZ12, polycomb repressive complex 2 subunit)
- syngr2 (synaptogyrin 2)

Identifier: GO:0031519
Synonyms: Polycomb Group protein complex
Parent terms: is a nuclear protein-containing complex
Child terms with annotated genes: ESC/E(Z) complex (8); PRC1 complex (16); PR-DUB complex (4)
